# endolysosome membrane (GO:0036020)

Organism: Mus musculus
Source: miEAA, GO Annotations indirect mature

microRNAs (16):
mmu-let-7b-5p, mmu-miR-1199-5p, mmu-miR-142a-5p, mmu-miR-149-5p, mmu-miR-19b-3p, mmu-miR-20a-5p, mmu-miR-223-3p, mmu-miR-24-3p, mmu-miR-26a-5p, mmu-miR-3059-5p, mmu-miR-3074-2-3p, mmu-miR-342-3p, mmu-miR-377-3p, mmu-miR-466l-3p, mmu-miR-540-3p, mmu-miR-677-5p
